# lysyl

Organism: Homo sapiens
Source: Harmonizome dataset GeneRIF Biological Term Annotations
Set type: biological term
Association: gene-biological term associations from literature-supported statements describing functions of genes
Measurement: association by literature curation

Genes (28):
BCAR1, BCL2, BMP2, C3, COL1A1, ETF1, FBLN5, FKBP10, HIF1A, JMJD6, KARS1, KDM4A, LOX, LOXL1, LOXL2, LOXL3, LOXL4, OLR1, PLOD1, PLOD2, PLOD3, PTK2, SLC2A1, SP7, SPP1,
TIA1, TIAL1, TWIST1
